# GO0048041 focal adhesion assembly

Organism: Rattus norvegicus
Source: miEAA, miRWalk GO mature

microRNAs (3):
- rno-miR-15b-5p
- rno-miR-16-5p
- rno-miR-1-3p
